Compound: PD170073
Species: Homo sapiens
Database: Probes & Drugs

Targets (8):
- CCNA1 (cyclin A1): cellular pActivity 7.23
- CCNH (cyclin H): biochemical pActivity 5.94
- CCNT1 (cyclin T1): biochemical pActivity 7.61
- CDK13 (cyclin dependent kinase 13): covalent
- CDK2 (cyclin dependent kinase 2): biochemical pActivity 7.23
- CDK7 (cyclin dependent kinase 7): biochemical pActivity 5.94
- CDK9 (cyclin dependent kinase 9): biochemical pActivity 7.61
- MNAT1 (MNAT1 component of CDK activating kinase): biochemical pActivity 5.94
